Organism: Rattus norvegicus
Source: Gene Ontology annotations
Aspect: molecular function
Evidence codes: IBA biological aspect of ancestor; IEA electronic annotation; ISO sequence orthology

Genes annotated directly (1):
- Mettl15 (methyltransferase 15, mitochondrial 12S rRNA N4-cytidine): enables, IBA; IEA; ISO

GO term: rRNA (cytosine-N4-)-methyltransferase activity
Catalysis of the reaction: a cytidine in rRNA + S-adenosyl-L-methionine = an N(4)-methylcytidine in rRNA + H+ + S-adenosyl-L-homocysteine.
Identifier: GO:0071424
Parent terms: is a N-methyltransferase activity; is a rRNA (cytosine) methyltransferase activity
